# acetyl-CoA biosynthetic process

Organism: Escherichia coli K-12
Source: Gene Ontology annotations
Aspect: biological process
Evidence codes: IBA biological aspect of ancestor; IEA electronic annotation

The chemical reactions and pathways resulting in the formation of acetyl-CoA, a derivative of coenzyme A in which the sulfhydryl group is acetylated.

Genes annotated directly (3):
- pta (phosphate acetyltransferase): involved in, IEA
- ackA (acetate kinase): involved in, IEA
- acs (acetyl-CoA synthetase (AMP-forming)): involved in, IEA; IBA

Further genes annotated to more specific terms (1):
aceF

Identifier: GO:0006085
Synonyms: acetyl-CoA anabolism; acetyl-CoA biosynthesis; acetyl-CoA formation; acetyl-CoA synthesis
Parent terms: is a acetyl-CoA metabolic process; is a acyl-CoA biosynthetic process
Child terms with annotated genes: pyruvate decarboxylation to acetyl-CoA (1)
